Organism: Homo sapiens
Source: Harmonizome dataset HPO Gene-Disease Associations
Set type: phenotype
Association: gene-phenotype associations by mapping disease genes to disease phenotypes
Measurement: association by data aggregation

Genes (10):
- KMT2D (lysine methyltransferase 2D)
- TBX3 (T-box transcription factor 3)
- NSUN2 (NOP2/Sun RNA methyltransferase 2)
- KDM6A (lysine demethylase 6A)
- NECTIN1 (nectin cell adhesion molecule 1)
- LIG4 (DNA ligase 4)
- TRPS1 (transcriptional repressor GATA binding 1)
- PQBP1 (polyglutamine binding protein 1)
- IRX5 (iroquois homeobox 5)
- TWIST2 (twist family bHLH transcription factor 2)

Gene list: sparse lateral eyebrow
Decreased density/number and/or decreased diameter of lateral eyebrow hairs. (Human Phenotype Ontology, HP_0005338)
Link: http://compbio.charite.de/hpoweb/showterm?id=HP:0005338
